# BL993 (MORC2)

Organism: Homo sapiens
Source: Harmonizome dataset NURSA Protein Complexes
Set type: protein complex
Association: protein-protein complex associations by identification of protein in complex recovered using IP-MS
Measurement: protein complex by immuno-precipitation followed by mass spectrometry

Genes (344):
ALDOA POLR1E CRBN HSPA5 PRPF19 EXOSC10 NCOR1 RBM15 POLDIP3 TUBA1B ELAVL1 PPIA NONO SYNCRIP RBMXL1 DNAJC9 ARF1 NOLC1 SNRPB2 CDC5L FUS RBM14 GPATCH4 DDX21 TCOF1
HSPA1L PGK1 EFTUD2 RPL11 COIL SMN1 KLHL11 DDX5 SNRPD2 ACTB DNM2 TPR MTA2 RPL18 PAF1 HSP90AA1 EXOSC9 THOC6 ILF3 WDR3 EXOSC7 EEF1G POLR2H BUB3 SMARCD3
NYAP2 NUCLEOLIN HNRNPA2B1 ANXA2 HSPA1B TUFM ELOC RPL31 RPL4 HDAC1 RPS2 RPS23 SEPTIN7 MATR3 DIDO1 SERBP1 RPS7 CREB1 TRIM28 ACLY NOP56 SF3A3 SNRPD3 RACGAP1 FAM161A
AHNAK NDRG1 RIF1 HNRNPK PCBP2 MGA ELOB RFC2 PHF8 SNRNP200 RANBP2 PNO1 ACTL6A TP53BP1 DKC1 SLX4 H2BC10 RPL6 HNRNPA1 ILF2 NPM1 DSG1 PRDX2 H4C16 SPATS2L
TRIP13 IFI16 HSPB1 HSPD1 DHX15 PUF60 NAP1L1 H1-3 NAT10 RUVBL1 RPL19 GTF2H3 CPSF6 GCN1 PCNA SET RFC4 PLOD3 PRRC2C CSTF3 RPL29 RAVER1 WDR36 RPL22 RPS15
DDX17 RPS14 NCOA5 DHX9 PCBP1 APLP2 DDX52 EEF1A1 PPP1CC GTF2H1 TOP1 RPL14 TARDBP RBM23 ACTN4 API5 TTF2 FLNB RPS13 CSNK2A1 TOP2B HSPA9 SF3B3 ARID2 EBNA1BP2
GTF3C3 RPL7 ANP32E GTF2I LAS1L ZFP91 SF3B1 TMPO MAD1L1 FASN SF1 PWP2 FBL SFPQ EXOSC6 XRCC6 HMGA1 HNRNPC PRPF3 HSPA6 HNRNPF TUBB3 RFC1 GTF3C2 DYNC1H1
C12orf43 SNRNP40 EIF5B PCMTD1 SMARCB1 KNOP1 RPS3 PRKDC ANP32B NOP58 RPL23A KPNB1 TUBB4B HSPA8 RPLP1 MSN TUBB CBX3 CCT4 SMARCC2 FIP1L1 RUVBL2 WRNIP1 MDC1 ALYREF
TKT SEPTIN2 POLR1G MAGED2 RPL5 COPZ1 RPS27A RARS1 SPATS2 USP39 POLR1A RBM39 H1-1 RANGAP1 SSBP3 GEMIN5 RPLP2 RFC3 WTAP WDR82 ACTR5 RPL3 ELOA SEC23IP SART1
UBTF SPTBN1 DSP EIF2S1 SRP14 EPPK1 TOP1MT DDX39A HCFC1 HNRNPD RPL23 EEF1D GPI EXOSC3 ANXA9 HNRNPA0 EEF1A2 RFXAP POLR2A EIF3F SP1 BRIX1 GAPDH PTBP1 KLF13
PABPC1 INO80E RFC5 TUBA3E SETDB1 NHP2 FLNA HNRNPR EXOSC1 HNRNPM CHTOP RPL10 RPL9 U2AF2 TOP2A DDX3Y TRIP12 RPL15 HNRNPAB EPRS1 SPTAN1 CCT2 MAPRE1 CLTC RPS4Y1
LUC7L3 MKI67 GTF3C5 KIF23 HSP90AB1 CCAR2 DDX3X MORC2 LMNA RPL7A RPLP0 IMP3 EIF2S3 NUDT21 TBL3 SMARCA4 RPS25 H1-10 XRCC5 PARP1 WDR5 KHSRP KPNA2 GTF2H4 SNRPA1
EIF4G1 POLR2E ATF7IP CHD4 YWHAZ RFX5 H2AC8 POLR1B PCMT1 MTREX RPL24 RPL13A HNRNPU DDB1 PRPF8 DNTTIP1 RPL27A POLR1C SNRPA VIM HNRNPL SUPT16H U2AF1 RPS4X PKM
RPL21 ISY1 EIF4A3 EWSR1 CCT3 ACTC1 RPL8 ABCF1 RPS16 EXOSC2 NIFK DDX50 RPL10A NUMA1 MARS1 HNRNPA3 EIF4ENIF1 RPS8 S100A9
